positive regulation of NIK/NF-kappaB signaling (GO:1901224)
Mus musculus, miEAA, GO Annotations mature

microRNAs (1):
- mmu-miR-29b-1-5p
